hsa-miR-2116
Homo sapiens, Harmonizome dataset TargetScan Predicted Conserved microRNA Targets

Link: http://www.targetscan.org/cgi-bin/targetscan/vert_70/targetscan.cgi?mirg=hsa-miR-2116
Set type: microRNA
Association: target gene-microRNA associations predicted using conserved miRNA seed sequences
Measurement: association by computational motif search

Genes (274):
MRPL19, C8orf44-SGK3, TCAIM, NEK2, VGLL4, CEBPB, TNFAIP3, SGK3, DNAL1, ELOVL2, CNGB1, NHEJ1, SPAG1, TMEM209, MEST, CTDSPL, ANKHD1, MB21D2, CXADR, XPO1, GFM2, KCNV1, SEC23A, ZDHHC21, APLN,
SLC30A1, CEPT1, MRTFB, HAPLN1, WWC3, RBM47, KIFC3, CAMKK1, CELF4, PPP1R21, FLRT3, TOMM5, MEX3D, MEX3A, STT3A, DNAJB12, SLC35B4, SOS1, TFAP4, MIA3, PIK3C2A, SIRAL2, C10orf90, ADO, SOCS2,
IQCK, YBX1, HABP4, TENM2, PDCD6IP, CASZ1, HACD2, CUL1, USP47, C14orf39, STYK1, PSMF1, PHACTR1, GTPBP10, ST6GALNAC2, C9orf85, CHP1, ADAM12, CCSAP, ACVR2B, PTH2R, CLEC12B, SSTR1, KCNJ13, NUP50,
ELK4, CNOT11, FZD8, CALR, FOXF1, KATNBL1, MYO5A, TRIM66, GRIA2, JUN, CCNT2, PDE9A, PRKCA, GPD2, OGT, SLC31A1, RBM39, CGNL1, ABI2, PALLD, FAM199X, SESTD1, YTHDC1, B4GALT4, LZTFL1,
BCL2L11, NME5, CDH11, COA7, ADAMTS5, DDHD1, WWOX, GPRIN3, NPY1R, FGD6, EIF4H, TMEM54, SCN2B, IKZF4, GTF2A2, CZIB, GRIK5, UBXN7, UACA, MTPN, LUZP6, PTPN21, ACVR1C, REPS2, AEBP2,
ENTPD1, MATR3, KEAP1, UST, OAZ2, CSNK1E, SYP, OSTM1, MAP2K4, NBEA, IL1A, FOXO1, EID1, STXBP4, LMOD3, MAPK9, PAX6, DERL1, MFAP3, RRAGD, ARX, TRIM59, NANOS1, AKAP12, RASSF8,
PPP2R5C, VEZT, MEIS2, GATA6, BMP2, POLR2A, FGF5, ESRRB, DZIP1, PDPK1, CADM1, YWHAZ, MRPS25, POLR3H, CSNK2A1, FIGN, BCAT2, BAZ1B, GOLGA1, ULK2, GJC1, MR1, ATP2B2, MAPK1IP1L, PHTF2,
GPR65, DIPK2B, TENM4, TXN2, MESD, TMPRSS4, NKAPD1, GATA4, FYB1, SGMS2, RBM33, C16orf82, SCAI, OCLN, NOVA1, MPZ, BIN1, CREB3L1, XPR1, PURB, UTP14C, FUT8, ZC3H12C, CCER1, VGLL3,
MARCHF5, CTBP2, DCC, TBC1D4, ELOVL4, EMP1, RNF180, BTBD7, ATP6V1C2, ARL4C, RGL1, QKI, GOLM2, PAX7, ENPP4, AGPS, FLG2, TP53INP2, CREBZF, ANTXR1, SAMTOR, CDKL2, MBNL3, GATAD2A, RORA,
FREM2, CCNJ, TAOK1, FBXO33, MBNL1, HLCS, PTPN3, ZBTB8A, MLH3, TFRC, BPNT2, RAB22A, MKLN1, SYT1, PDK3, KIAA0930, ZFX, PHF14, ZDHHC7, ICMT, CSRNP3, GPR180, TNRC6C, CAMTA1, CREB5,
IGF1R, TCF4, PDLIM5, APBB2, KLHL6, GPR155, NOTCH2NLA, ONECUT2, EREG, TMEM164, SLC26A2, KDM5A, SLC1A2, JADE2, C6orf89, INSR, VPS53, PTAR1, UTP25, IL17RD, KCNA1, NRIP1, RPS6KA6, LRP8
